# NAD-cap decapping

Organism: Drosophila melanogaster
Source: Gene Ontology annotations
Aspect: biological process
Evidence codes: IBA biological aspect of ancestor

Cleavage of the 5'-NAD-cap of an RNA. The NAD-cap is present at the 5'-end of some RNAs in both bacetria and eukaryotes. While it promotes RNA stability in bacteria, it promotes RNA decay in eukaryotes.

Genes annotated directly (2):
- Rai1 (Rat1 Interacting Protein 1): involved in, IBA
- cuff (cutoff): involved in, IBA

Identifier: GO:0110155
Parent terms: is a RNA decapping
